regulation of clathrin-dependent endocytosis
Saccharomyces cerevisiae S288C, Gene Ontology annotations

Any process that modulates the frequency, rate or extent of clathrin-mediated endocytosis.

Identifier: GO:2000369
Synonyms: regulation of clathrin coated pit-dependent endocytosis; regulation of clathrin-mediated endocytosis
Parent terms: is a regulation of receptor-mediated endocytosis
Regulates: regulates clathrin-dependent endocytosis
Child terms with annotated genes: negative regulation of clathrin-dependent endocytosis (2); positive regulation of clathrin-dependent endocytosis (4)
Aspect: biological process
Evidence codes: IEA electronic annotation; IGI genetic interaction; IMP mutant phenotype

Genes annotated directly (2):
- PRK1 (serine/threonine protein kinase PRK1): involved in, IEA
- ARK1 (serine/threonine protein kinase ARK1): involved in, IGI with SCD5 PMID:12956961; IMP PMID:12956961; IEA

Further genes annotated to more specific terms (5):
- AKL1 (serine/threonine protein kinase AKL1)
- FPK1 (serine/threonine protein kinase FPK1)
- GLC7 (type 1 serine/threonine-protein phosphatase catalytic subunit GLC7)
- HRR25 (serine/threonine protein kinase HRR25)
- SCD5 (Scd5p)
